# P11/12R

Organism: Caenorhabditis elegans
Source: Alliance of Genome Resources curated wild-type expression

Postembryonic blast cells for ventral cord motorneurons, ventral hypodermis, vulva, male preanal ganglion; ventral hypodermis in L1.

Genes expressed here (1):
- egl-20 (Protein Wnt): (L1 larva Ce, in situ reporter) PMID:30106379

Identifier: WBbt:0008607
Parent terms: is a ventral cord blast cell
